PMC5482436-pone.0177888.s009.docx-0-S4 Table The Significantly Differentially Expressed circRNAs Between YA And AA Samples 3 TEAD1
Homo sapiens, Enrichr library Rummagene transcription factors

Study: PMC5482436
Set type: gene sets mined from supplementary tables of open-access papers
Resource: https://rummagene.com/

Genes (44):
- AARSD1 (alanyl-tRNA synthetase domain containing 1)
- ADGRA3 (adhesion G protein-coupled receptor A3)
- AGAP1 (ArfGAP with GTPase domain, ankyrin repeat and PH domain 1)
- CCDC134 (coiled-coil domain containing 134)
- DENND4A (DENN domain containing 4A)
- EBF1 (EBF transcription factor 1)
- EPHX2 (epoxide hydrolase 2)
- FADS2 (fatty acid desaturase 2)
- FBL (fibrillarin rRNA 2'-O-methyltransferase)
- GTF3C5 (general transcription factor IIIC subunit 5)
- HMGCS1 (3-hydroxy-3-methylglutaryl-CoA synthase 1)
- IARS1 (isoleucyl-tRNA synthetase 1)
- ITCH (itchy E3 ubiquitin protein ligase)
- ITGA1 (integrin subunit alpha 1)
- LCOR (ligand dependent nuclear receptor corepressor)
- LDLR (low density lipoprotein receptor)
- MYO9B (myosin IXB)
- NHS (NHS actin remodeling regulator)
- NIPSNAP2 (nipsnap homolog 2)
- NPLOC4 (NPL4 homolog, ubiquitin recognition factor)
- NUP214 (nucleoporin 214)
- PAPPA (pappalysin 1)
- PIMREG (PICALM interacting mitotic regulator)
- PIP5K1A (phosphatidylinositol-4-phosphate 5-kinase type 1 alpha)
- PLCG2 (phospholipase C gamma 2)
- PLEKHA2 (pleckstrin homology domain containing A2)
- PTGES3L-AARSD1 (PTGES3L-AARSD1 readthrough)
- PUS7 (pseudouridine synthase 7)
- QTGAL (queuosine-tRNA galactosyltransferase)
- RAD23B (RAD23 nucleotide excision repair protein B)
- RREB1 (ras responsive element binding protein 1)
- SATB2 (SATB homeobox 2)
- SCARB1 (scavenger receptor class B member 1)
- SEPSECS (Sep (O-phosphoserine) tRNA:Sec (selenocysteine) tRNA synthase)
- SLC30A6 (solute carrier family 30 member 6)
- SMN1 (survival of motor neuron 1, telomeric)
- SMN2 (survival of motor neuron 2, centromeric)
- SNTB2 (syntrophin beta 2)
- TNPO1 (transportin 1)
- UBAP2 (ubiquitin associated protein 2)
- USP10 (ubiquitin specific peptidase 10)
- USP14 (ubiquitin specific peptidase 14)
- USP33 (ubiquitin specific peptidase 33)
- VPS35L (VPS35 endosomal protein sorting factor like)
